Neocyttus rhomboidalis: curated Gene Ontology annotations
Source: UniProt-GOA
Evidence codes: ISS sequence or structural similarity

mitochondrial inner membrane (cellular component, GO:0005743)
- mt-cyb (Cytochrome b): located in, ISS
